Organism: Homo sapiens
Source: miEAA, miRPathDB GO Biological process mature

microRNAs (1):
hsa-miR-7846-3p

microRNA set: nuclear membrane organization
